Disease: Fanconi anemia complementation group E
Species: Rattus norvegicus
Database: Rat Genome Database disease ontology annotations
Description: A Fanconi anemia that has material basis in homozygous mutation in the FANCE gene on chromosome 6p22-p21.
Identifier: DOID:0111084
Synonyms: FACE; FANCE; FANCE-RELATED CONDITION
Parent terms: is a autosomal recessive disease; is a Fanconi anemia
Evidence codes: ISO sequence orthology

Genes annotated directly (1):
- Fance (FA complementation group E): ISO from OMIM; ISO from ClinVar PMID:10205272
